# xylosylprotein 4-beta-galactosyltransferase activity

Organism: Sus scrofa
Source: Gene Ontology annotations
Aspect: molecular function
Evidence codes: IEA electronic annotation

Catalysis of the reaction: UDP-galactose + O-beta-D-xylosylprotein = UDP + 4-beta-D-galactosyl-O-beta-D-xylosylprotein.

Genes annotated directly (1):
- B4GALT7 (beta-1,4-galactosyltransferase 7): enables, IEA

Identifier: GO:0046525
Synonyms: UDP-galactose:xylose galactosyltransferase activity
Parent terms: is a UDP-galactosyltransferase activity; is a catalytic activity, acting on a glycoprotein
